NKAIN2 (Homo sapiens): relations recorded in MSigDB transcription factor motif sets

NKAIN2 has its expression controlled by FOXJ1; LEF1; MYOD1; TCF3.